Organism: Homo sapiens
Source: Harmonizome dataset DGIdb Drug Targets 2026
Set type: drug
Association: protein-drug associations by data aggregation and curation
Measurement: association by data aggregation

Genes (9):
- TXN2 (thioredoxin 2)
- TXN (thioredoxin)
- NFKBIA (NFKB inhibitor alpha)
- HSP90AB1 (heat shock protein 90 alpha family class B member 1)
- MAPK3 (mitogen-activated protein kinase 3)
- MDM2 (MDM2 proto-oncogene)
- NTRK1 (neurotrophic receptor tyrosine kinase 1)
- HSP90AA1 (heat shock protein 90 alpha family class A member 1)
- MAPK1 (mitogen-activated protein kinase 1)

Gene set: GAMBOGIC ACID
Link: https://dgidb.org/results?searchType=drug&searchTerms=GAMBOGIC ACID
